Organism: Danio rerio
Source: ZFIN single-gene phenotypes, by affected structure or process
Aspect: zebrafish anatomy

Genes whose perturbation gives this phenotype (3):
- cdkl5 (cyclin dependent kinase like 5): (neuron projection decreased branchiness) WT + MO1-cdkl5 ZDB-PUB-211217-11; (neuron projection decreased distribution) rw0Tg + MO1-cdkl5 ZDB-PUB-211217-11; (neuron projection decreased branchiness) cdkl5<sa21938/sa21938>; rw0Tg ZDB-PUB-211217-11; 1 more
- grna (granulin a): (axon decreased length) grna<zf3533/zf3533> (TU) ZDB-PUB-210123-22
- reep1 (receptor accessory protein 1): (axon decreased thickness) WT + MO1-reep1 ZDB-PUB-230226-61; (axon spatial pattern) WT + MO1-reep1 ZDB-PUB-230226-61; (axon increased branchiness) WT + MO1-reep1 ZDB-PUB-230226-61; 1 more

Phenotype: spinal accessory motor neuron
A motor neuron that is located in the cervical region of the spinal cord and selectively innervates the sternocleidmastoid or trapezius muscle. Unlike other motor neurons, they extend axons dorsally along lateral margins of the spinal cord.
Identifier: ZFA:0009311
Synonyms: SACMN
Parent terms: is a motor neuron
